# lateral inhibition

Organism: Rattus norvegicus
Source: Gene Ontology annotations
Aspect: biological process
Evidence codes: IEA electronic annotation; ISO sequence orthology; ISS sequence or structural similarity

Signaling between cells of equivalent developmental potential that results in these cells adopting different developmental fates. An example is the suppression by cells with a particular fate of the adoption of the same fate by surrounding cells.

Genes annotated directly (3):
- Tm2d3 (TM2 domain containing 3): involved in, IEA; ISO
- Hes1 (hes family bHLH transcription factor 1): acts upstream of or within, ISO
- Dll1 (delta like canonical Notch ligand 1): involved in, ISS; ISO

Identifier: GO:0046331
Parent terms: is a cell-cell signaling involved in cell fate commitment
